Organism: Macaca mulatta
Source: Gene Ontology annotations
Aspect: biological process
Evidence codes: IEA electronic annotation

Genes annotated directly (1):
- BDH1 (3-hydroxybutyrate dehydrogenase 1): involved in, IEA

Further genes annotated to more specific terms (8):
CYP4F8, GATD1, HAGH, HAGHL, HSD17B6, LOC719317, PARK7, PNKD

GO term: ketone catabolic process
The chemical reactions and pathways resulting in the breakdown of ketones, a class of organic compounds that contain the carbonyl group, CO, and in which the carbonyl group is bonded only to carbon atoms. The general formula for a ketone is RCOR, where R and R are alkyl or aryl groups.
Identifier: GO:0042182
Synonyms: ketone breakdown; ketone catabolism; ketone degradation
Parent terms: is a ketone metabolic process; is a small molecule catabolic process
Child terms with annotated genes: menaquinone catabolic process (2); vitamin K catabolic process (2); methylglyoxal catabolic process (5); brexanolone catabolic process (1)
